# BRAF (B-Raf proto-oncogene, serine/threonine kinase)

Organism: Homo sapiens
Source: KEA3, ARCHS4.coexp library
Content: genes co-expressed with the kinase across public RNA-seq samples

Co-expressed genes (300):
PRKCB, PPP3R1, SLK, TNKS, HUWE1, SMG1P3, ZNF609, PREPL, RPAP2, RICTOR, ARHGEF9, NLK, AGK, CCSAP, SMG1, SLC20A1, MBD5, RB1CC1, RNF144A, GABRA4, FRG2DP, ARHGAP21, SETD2, MTRNR2L6, NUFIP2,
MTRNR2L8, ARFGEF2, LNPEP, FNDC8, PRSS42P, TRIM51G, NR2C2, SPG11, ALMS1, ATXN7, ASH1L, SMARCA2, MYCBP2, ZNF483, ATP9A, SFT2D2, MGA, SPAG9, ARHGEF12, AFF1, UBR5, ZC3H11A, POGZ, HELZ, VPS13D,
USP24, USP15, TRIP12, RNF169, MAP2, ATP9B, MYSM1, GRIN2B, CREBRF, GAGE12J, ZBTB37, UBR3, ANK2, MACF1, STXBP5, BMPR2, KALRN, UTRN, SCAF8, PRKD3, ATP11A, NIN, ATP7A, NFAT5, OGA,
LRBA, SYNE2, STRN, TRRAP, HERC1, WDR26, PRKDC, UBXN7, KIDINS220, DENND11, NCOA2, PCM1, SOS2, TMOD2, MAGEA4, KANSL1, ATM, ADGRB3, TET2, HIVEP1, MREG, INPP5F, BIRC6, ACTG1P10, NF1,
PJA2, NAPB, JMJD1C, TAOK1, USP34, KDM7A, MKLN1, PUM2, RGPD6, GAGE12H, ADCK2, GATAD2B, TMEM178B, ELK4, CHN1, REV3L, GAB2, KDM3A, LRP1B, ACAP2, ARFGEF1, DICER1, PAFAH1B1, DDX17, AKAP11,
CPEB4, MARF1, PSD3, RAB3C, DOK6, SECISBP2L, NSD1, SLC16A6, CSRNP3, BLTP1, GAGE2E, OGT, ITPR1, ARID1B, MRPS33, ATG2B, ST8SIA3, CLTC, KIAA1328, ZNF704, PHF3, RIMS1, MYO5A, ERBIN, KIAA0513,
AKT3, REPS2, CHD2, DENND4A, PANK3, OSBPL8, SYNE1, LYST, VPS13B, BOD1L1, NDUFB2, SCN2A, GPR75, EPHA3, INHBA, SMG1P1, HIVEP2, CLASP1, CLASP2, TAB3, USF3, WDR7, HECTD4, ADAM22, TASOR,
BCL2, LCOR, PCNX1, PRDM2, ZBTB10, KIF1B, CEP350, UNC80, SETX, KAT6A, NRSN1, CHD9, PIK3CA, LONRF2, KMT2C, FRYL, TTBK2, MAP3K2, FEM1B, AAK1, HECTD1, APC, SETP17, RC3H2, MED13L,
HIPK1, VPS13A, ATRNL1, BRD10, DYNC1H1, LIF, CT45A1, AHCTF1, UBN2, TRIM2, SMCHD1, PIK3R1, ACSL3, RALGAPA1, SPTBN1, FAR2P3, WDFY3, ZFYVE16, ZDBF2, ATP11B, MKRN1, DOCK9, SIK3, RANBP2, KCNA2,
DST, GAGE2A, PI4KA, MON2, LZTS1, CEP170, DMXL2, ANKRD17, DIP2B, OPA1, ATP8A1, SPTAN1, TIGD1, ZFP91, PURB, MYO9A, LMTK2, WNK1, UBR4, FUT9, ZSWIM6, SP1, BRWD1, PPP4R3B, SESN3,
RAPGEF2, PLCB1, AFF4, NIPBL, IL13RA2, OTUD4, DDX6, SCN8A, SPEN, TULP4, DNAJC6, ZNF697, SNX13, GAS7, SV2B, HIPK2, KIAA1549L, EPS15, FAM13B, CREBBP, IDS, MTRNR2L1, CCDC136, BRAFP1, ARHGAP5,
PCLO, CBL, TCF20, CHD1, EP300, MED13, DMXL1, CAMSAP2, DLG2, KMT2A, WAC, RC3H1, GSK3B, PTAR1, ARHGAP32, IGLVVI-22-1, PPM1A, VPS13C, CADM2, TAF1, ZNF91, XRN1, ARIH1, S100A1, CNOT1
